xanthine transmembrane transporter activity
Escherichia coli K-12, Gene Ontology annotations

Enables the transfer of xanthine from one side of a membrane to the other. Xanthine (2,6-dihydroxypurine) is a purine formed in the metabolic breakdown of guanine, but is not present in nucleic acids.

Identifier: GO:0042907
Parent terms: is a purine nucleobase transmembrane transporter activity
Aspect: molecular function
Evidence codes: IBA biological aspect of ancestor; IDA direct assay; IMP mutant phenotype

Genes annotated directly (4):
- uacT (urate:H(+) symporter): enables, IMP PMID:22437829; IBA
- xanP (xanthine:H(+) symporter XanP): enables, IDA PMID:16096267; IBA
- xanQ (xanthine:H(+) symporter XanQ): enables, IDA PMID:16096267; IBA
- ybbY (putative purine transporter): enables, IBA
